GO term: SNARE binding
Species: Xenopus laevis
Database: Gene Ontology annotations
Description: Binding to a SNARE (soluble N-ethylmaleimide-sensitive factor attached protein receptor) protein.
Identifier: GO:0000149
Synonyms: SNAP receptor binding
Parent terms: is a protein binding
Aspect: molecular function
Evidence codes: IEA electronic annotation

Genes annotated directly (3):
- snap25.L (synaptosome associated protein 25kDa L homeolog): enables, IEA
- snap25.S (synaptosome associated protein 25kDa S homeolog): enables, IEA
- syt7.L (synaptotagmin 7 L homeolog): enables, IEA
